# PGAP1

Organism: Homo sapiens
Source: Harmonizome dataset Pathway Commons Protein-Protein Interactions
Set type: interacting protein
Association: protein-protein associations from low-throughput or high-throughput protein-protein interaction data
Measurement: association by data aggregation

post-GPI attachment to proteins 1. PGAP1 catalyzes the inositol deacylation of glycosylphosphatidylinositol (GPI) at an early step in GPI biosynthesis. Inositol deacylation is essential for the generation of mature GPI capable of attachment to proteins (Tanaka et al., 2004 [PubMed 14734546]).[supplied by OMIM, Mar 2008] (NCBI Entrez Gene Database, 80055)

Genes (142):
ACADS, ADGRF5, AFG3L2, AGPAT5, AHCTF1, AKAP8, ALB, ALPI, ATAD3A, ATP1A1, ATP2A2, ATP5F1A, ATP5F1B, CCDC9, CEBPZ, CLASP1, CMYA5, CPT1A, CTNNA1, CTNNB1, DDB1, DDX21, DDX41, DHCR7, DHX33,
DHX9, DOCK8, E2F3, EEF1A1, EFTUD2, ENOX2, GPAM, GPD2, GRN, GTPBP2, HADHA, HELLS, HERC2, HLTF, HNF4A, HNRNPU, HSP90B1, HSPA1L, HSPA5, HSPA6, HSPA9, HSPD1, IMMT, IMPA1, INTS3,
INTS5, INTS6, ITGB1, KAT2A, KDM1A, KRT1, KRT14, KRT9, L3MBTL3, LBR, LMNA, LRPPRC, MAP1LC3A, MAP2K5, MATR3, MSH2, MSH6, MYBBP1A, MYC, MYO1B, MYO1C, MYO6, NAT10, NCAPD2, NCAPG,
NDUFS1, NOC2L, NOLC1, NOTCH3, NPLOC4, NRF1, NUCLEOLIN, NUMA1, NUP205, NUP93, NUP98, PARP1, PCLO, PITPNA, PLAUR, PMM1, POLG, PRKDC, RAB13, RB1, RBSN, RFC1, RHOT1, RHOT2, RIF1,
RPS27L, RPS3, SBF1, SCD, SEC61A1, SFMBT1, SHOC2, SIRT3, SLC16A3, SLC25A10, SLC25A3, SLC25A4, SLC25A5, SLC25A6, SLC27A4, SLC2A1, SMARCA1, SMPD4, SP1, STT3A, SUN2, TCERG1, TCF7L2, TECR, TFRC,
TMEM33, TNXB, TRIM23, TRIM28, TRRAP, TTF2, UBA52, UBC, UGDH, UQCRH, WRN, XRCC5, XRCC6, ZBED4, ZC3H11A, ZNF148, ZNF300

Link: http://www.ncbi.nlm.nih.gov/gene/80055
